# adult integumentary system

Organism: Drosophila melanogaster
Source: Alliance of Genome Resources curated wild-type expression
Further genes annotated only to more specific terms: 596

Integumentary system of the adult.

Genes expressed here (1):
- Cyp301a1 (Cytochrome P450 301a1): (adult stage, RNA in situ) PMID:22574182

Identifier: FBbt:00005396
Synonyms: adult integument
Parent terms: is a integumentary system; part of adult
Child terms with annotated genes: adult apodeme (1); phragma (2); adult external head (360); adult external thorax (355); adult external abdomen (24); adult cuticle (4); adult epidermis (3); segmental subdivision of adult integument (45)
